Decreased Memory-Marker CD4-negative NK T Cell Number MP:0013513
Mus musculus, Enrichr library MGI Mammalian Phenotype Level 4 2024

Set type: genes associated with a phenotype
Resource: http://www.informatics.jax.org/

Genes (9):
Abcg8, Bach2, Clpp, Cog6, Gimap6, Gmds, Hbs1l, Nub1, Sik3
